Organism: Homo sapiens
Source: Human Phenotype Ontology gene annotations

Genes with this phenotype in their diseases (7):
- C1QTNF5 (C1q and TNF related 5): Late-onset retinal degeneration (ORPHA:67042, very frequent)
- COL25A1 (collagen type XXV alpha 1 chain): Congenital fibrosis of extraocular muscles (ORPHA:45358, very frequent)
- KIF21A (kinesin family member 21A): Congenital fibrosis of extraocular muscles (ORPHA:45358, very frequent)
- PHOX2A (paired like homeobox 2A): Congenital fibrosis of extraocular muscles (ORPHA:45358, very frequent)
- TUBA1A (tubulin alpha 1a): Congenital fibrosis of extraocular muscles (ORPHA:45358, very frequent)
- TUBB2B (tubulin beta 2B class IIb): Congenital fibrosis of extraocular muscles (ORPHA:45358, very frequent)
- TUBB3 (tubulin beta 3 class III): Cortical dysgenesis with pontocerebellar hypoplasia due to TUBB3 mutation (ORPHA:300570, occasional); Congenital fibrosis of extraocular muscles (ORPHA:45358, very frequent)

Phenotype: Abnormal best corrected visual acuity test
Identifier: HP:0030534
Parent terms: is a Visual acuity test abnormality
